# GO0043208 glycosphingolipid binding

Organism: Homo sapiens
Source: miEAA, miRWalk GO mature

microRNAs (17):
- hsa-miR-10a-5p
- hsa-miR-10b-5p
- hsa-miR-122-5p
- hsa-miR-124-3p
- hsa-miR-125a-5p
- hsa-miR-16-5p
- hsa-miR-181c-5p
- hsa-miR-193b-3p
- hsa-miR-205-5p
- hsa-miR-222-3p
- hsa-miR-29c-3p
- hsa-miR-335-5p
- hsa-miR-484
- hsa-miR-500a-3p
- hsa-miR-760
- hsa-miR-92a-3p
- hsa-miR-98-5p
